glycolysis pathway
Homo sapiens, Rat Genome Database Pathway Ontology annotations

The glycolytic pathway converts the six-carbon glucose to two three-carbon pyruvate molecules. The ten reactions of glycolysis can be subdivided into an energy-consuming 'stage I' and an energy-generating 'stage II'. The net energy yield is two molecules of ATP. Pyruvate can be further oxidized via the citrate cycle, converted to lactose under anaerobic conditions or back to glucose via gluconeogenesis.

Identifier: PW:0000640
Parent terms: is a glycolysis/gluconeogenesis pathway; is a glucose oxidation pathway
Evidence codes: EXP inferred from experiment; IEA electronic annotation; ISO sequence orthology; TAS traceable author statement

Genes annotated directly (21):
- HK3 (hexokinase 3): IEA from KEGG; ISO PMID:9540816
- PFKFB2 (6-phosphofructo-2-kinase/fructose-2,6-biphosphatase 2): TAS PMID:15170386
- PKLR (pyruvate kinase L/R): EXP from SMPDB; IEA from KEGG; ISO PMID:4273555; 1 more
- PFKM (phosphofructokinase, muscle): EXP from SMPDB; IEA from KEGG; ISO PMID:2931076
- HK2 (hexokinase 2): EXP from SMPDB; IEA from KEGG; ISO PMID:9540816
- PFKL (phosphofructokinase, liver type): IEA from KEGG; ISO PMID:2931076; ISO PMID:4273555; 1 more
- PGAM2 (phosphoglycerate mutase 2): EXP from SMPDB; TAS PMID:18092946; IEA from KEGG
- GCK (glucokinase): IEA from KEGG; ISO PMID:4273555; ISO PMID:4353083; 1 more
- SLC2A2 (solute carrier family 2 member 2): EXP from SMPDB
- ALDOB (aldolase, fructose-bisphosphate B): TAS PMID:5251864; IEA from KEGG
- ALDOA (aldolase, fructose-bisphosphate A): EXP from SMPDB; TAS PMID:5251864; IEA from KEGG
- PFKFB4 (6-phosphofructo-2-kinase/fructose-2,6-biphosphatase 4): TAS PMID:15170386
- PANK1 (pantothenate kinase 1): EXP from SMPDB
- PKM (pyruvate kinase M1/2): ISO PMID:4273555
- PFKP (phosphofructokinase, platelet): IEA from KEGG; ISO PMID:2931076
- HK1 (hexokinase 1): IEA from KEGG; ISO PMID:4353083; ISO PMID:9540816
- PGAM1 (phosphoglycerate mutase 1): EXP from SMPDB; TAS PMID:18092946; IEA from KEGG
- PFKFB1 (6-phosphofructo-2-kinase/fructose-2,6-biphosphatase 1): TAS PMID:15170386
- PFKFB3 (6-phosphofructo-2-kinase/fructose-2,6-biphosphatase 3): TAS PMID:15170386
- PGK1 (phosphoglycerate kinase 1): IEA from KEGG; ISO PMID:3091090; ISO PMID:6405813
- ENO1 (enolase 1): EXP from SMPDB; TAS PMID:18560153; IEA from KEGG

Genes annotated directly: EXP from SMPDB; IEA from KEGG (6):
- BPGM (bisphosphoglycerate mutase)
- G6PC1 (glucose-6-phosphatase catalytic subunit 1)
- GALM (galactose mutarotase)
- GAPDH (glyceraldehyde-3-phosphate dehydrogenase)
- GPI (glucose-6-phosphate isomerase)
- TPI1 (triosephosphate isomerase 1)

Genes annotated directly: IEA from KEGG (44):
ACSS1, ACSS2, ADH1A, ADH1B, ADH1C, ADH4, ADH5, ADH6, ADH7, ADPGK, AKR1A1, ALDH1A3, ALDH1B1, ALDH2, ALDH3A1, ALDH3A2, ALDH3B1, ALDH3B2, ALDH7A1, ALDH9A1, ALDOC, DLAT, DLD, ENO2, ENO3,
FBP1, FBP2, G6PC2, GAPDHS, HKDC1, LDHA, LDHAL6A, LDHAL6B, LDHB, LDHC, PCK1, PCK2, PDHA1, PDHA2, PDHB, PGAM4, PGK2, PGM1, PGM2
